# GOBP_REGULATION_OF_CELLULAR_RESPONSE_TO_GROWTH_FACTOR_STIMULUS

Organism: Homo sapiens
Source: MSigDB 2026.2.Hs, GO biological process

regulation of cellular response to growth factor stimulus

Members (331):
GDF5, MIR195, SPRY2, RBPMS2, ZNF423, MT3, MYOCD, NRROS, GDF15, MIR15A, ADAMTS12, SMAD4, ING2, STK11, PIK3CB, ZDHHC17, ZNF451, CHRD, PCSK6, TET1, MIR200C, USP15, GDF2, CITED1, PPARA,
ERFE, MIR27B, MMRN2, GPR155, ITGB3, MIR210, TGFB1I1, SLC2A10, SPRY3, NREP, HGS, ELAPOR2, MEN1, BRMS1L, IL12B, BMP2, GOT1, FGF1, MIR142, HSP90AB1, TRIM33, ARID4B, FERMT1, TSC22D1, ZEB2,
LRP2, SPRED1, NRXN1, MIR361, HRG, SIN3A, ILK, IL1B, VEGFB, WFIKKN1, NUMA1, SEMA6A, CYFIP2, CAV1, FKBP8, MIR146A, MIR9-1, PRKD2, MIR204, SOX11, VEPH1, SFRP4, MIR18A, CREB3L1, ASPN,
SKI, FGF4, NKX2-1, HIPK2, SOSTDC1, OGT, IL12A, MIRLET7B, VASN, ATP2B4, MIR885, DOK5, MIR100, TMEM53, FBN1, DCN, SULF1, ENG, ING1, FGF2, PBLD, AGT, MIR149, UBE2O, MIR373,
PTPN1, SAP30, BMP4, FOLR1, FKBP1A, SMURF2, NPTN, PALS1, GDF3, FAM89B, GIPC1, KCP, MIR199B, TMEM204, MIR15B, CDH5, GRB10, CCBE1, FSTL3, LRG1, OVOL2, STUB1, ZNF703, ANGPT1, LRIT3,
MIR372, CUL1, TSPAN32, FST, SMOC2, SULF2, BCL9L, SNW1, SIRT1, STRAP, FGFBP3, OTX2, VEGFA, XIAP, CIDEA, FOXD1, UBE2D1, SNX25, MIR1-1, KDR, TMEM108, MIR199A1, MIR98, ADAMTS3, APLN,
GLG1, TGFBR3, XBP1, MIR329-1, VEGFC, MIR21, TWSG1, SKOR2, SMAD7, PROX1, MIR342, IL17RD, MIR296, MIR503, SKP1, FBXL15, MIRLET7F1, THBS1, CCN1, SAP30L, CILP, PRKCB, SCUBE3, SLIT2, MIR16-1,
DLX1, MIR30B, NOTCH1, VTN, MIR302C, HHEX, IL4, MIR106A, CEP128, DAB2IP, CRB2, LATS1, MIR17, SMAD2, BRMS1, ROBO1, MIR19B1, INTS9, SPRED2, EID2, CASK, NGLY1, MIR10B, VWC2, FGF16,
CER1, ITGA3, CHRDL2, CD109, MIR1224, PPP1R8, LEMD3, SDCBP, SMURF1, MIR573, SNX6, MIR29B1, MIR424, CITED2, ITGA5, PMEPA1, MIR214, EPN2, GPC1, MIR101-1, MTMR4, MIR497, RBX1, MIR181A2, CD63,
UBE2D3, SAP130, LATS2, AGTR2, ARK2C, TNFAIP6, MICOS10-NBL1, SMAD6, GREM1, FBN2, ADISSP, SOST, RBPJ, TBX20, CYFIP1, HDAC1, MIR26A1, MIR376C, SKOR1, ADGRG1, SKIL, BAMBI, PDPK1, ZBTB7A, WASF1,
PRMT1, CXCL13, HDAC2, PEG10, PDCD6, MIRLET7A1, CADM4, RBBP4, TGFBR3L, HTRA3, PPM1A, MIR140, CDH3, SMAD5-AS1, CREBBP, ADAM17, ACVRL1, MIR323A, RBBP7, LRRC32, LDLRAD4, EMILIN1, MIR520C, RNF111, SHISA2,
FLCN, DMD, MIR93, PIN1, NOG, CFLAR, SPRY1, JCAD, MIR302B, PPARG, GATA4, CRIM1, PRDM16, NRP1, NEDD4, HIF1AN, DAND5, NBL1, CDKN2B, VWC2L, SORL1, NR2F2, IL17F, ARID4A, MIR490,
CHRDL1, DSTYK, SPRED3, WNT1, HES5, MIR145, DKK3, FGF18, MIR498, HIF1A, EP300, MIR20A, MIR10A, SPRY4, MIRLET7G, SINHCAF, DLL1, GREM2, ARNT, LTBP4, WFIKKN2, SUDS3, HTRA4, TFAP2B, ITGB1,
MIR125B1, SPART, CDKN1C, HSPA1A, ADAMTSL2, MIR19A

Exact source: GO:0090287
